# positive regulation of exocytosis

Organism: Sus scrofa
Source: Gene Ontology annotations
Aspect: biological process
Evidence codes: IBA biological aspect of ancestor; IEA electronic annotation; ISS sequence or structural similarity

Any process that activates or increases the frequency, rate or extent of exocytosis.

Genes annotated directly (5):
- EXPH5 (exophilin 5): involved in, ISS; IBA; IEA
- RAB27A (RAB27A, member RAS oncogene family): involved in, IBA; IEA
- RAB27B (RAB27B, member RAS oncogene family): involved in, IBA; IEA
- RAB2B (RAB2B, member RAS oncogene family): involved in, IBA
- MC5R (melanocortin 5 receptor): involved in, IEA; ISS

Genes annotated directly: involved in, IEA (7):
FGG, RAB5A, RAB9A, RUFY4, SNCA, SYTL4, UNC13D

Further genes annotated to more specific terms (35):
- VPS4A (vacuolar protein sorting 4 homolog A)
- DOC2G (double C2 domain gamma)
- SNX4 (sorting nexin 4)
- LAMP1 (lysosomal associated membrane protein 1)
- FGR (FGR proto-oncogene, Src family tyrosine kinase)
- RAB3A (RAB3A, member RAS oncogene family)
- CACNA1C (calcium voltage-gated channel subunit alpha1 C)
- CD177 (CD177 molecule)
- DOC2A (double C2 domain alpha)
- DOC2B (double C2 domain beta)
- SNF8 (SNF8 subunit of ESCRT-II)
- RAB15 (RAB15, member RAS oncogene family)
- AP1G1 (adaptor related protein complex 1 subunit gamma 1)
- CACNA1G (calcium voltage-gated channel subunit alpha1 G)
- SPHK2 (sphingosine kinase 2)
- HYAL3 (hyaluronidase 3)
- NLGN1 (neuroligin 1)
- PLA2G3 (phospholipase A2 group III)
- SYT1 (synaptotagmin 1)
- ATP13A2 (ATPase cation transporting 13A2)
- RAB3D (RAB3D, member RAS oncogene family)
- F2RL1 (F2R like trypsin receptor 1)
- CHMP2A (charged multivesicular body protein 2A)
- RPH3A (rabphilin 3A)
- CACNA1F (calcium voltage-gated channel subunit alpha1 F)
- VAMP8 (vesicle associated membrane protein 8)
- STAM (signal transducing adaptor molecule)
- ITGB2 (integrin subunit beta 2)
- KCNB1 (potassium voltage-gated channel subfamily B member 1)
- STX4 (syntaxin 4)
- VPS4B (vacuolar protein sorting 4 homolog B)
- VAMP7 (vesicle associated membrane protein 7)
- ZP3 (zona pellucida glycoprotein 3)
- CACNA1I (calcium voltage-gated channel subunit alpha1 I)
- SDC1 (syndecan 1)

Identifier: GO:0045921
Synonyms: up regulation of exocytosis; up-regulation of exocytosis; upregulation of exocytosis
Parent terms: is a regulation of exocytosis; is a positive regulation of secretion by cell
Regulates: positively regulates exocytosis
Child terms with annotated genes: positive regulation of regulated secretory pathway (30); positive regulation of constitutive secretory pathway (1); positive regulation of exosomal secretion (7)
